NBEAL2
Homo sapiens, miEAA, NPInter precursor

microRNAs (3):
- hsa-mir-148a
- hsa-mir-148b
- hsa-mir-98
